SOX5 (SRY-box transcription factor 5) (part 1 of 2)
Homo sapiens, TFLink, small- and large-scale evidence

Targets (5785):
A1CF, A2M, AADAT, AAGAB, AARS2, AASDH, AATF, ABCA1, ABCA10, ABCA3, ABCA4, ABCB10, ABCB6, ABCB9, ABCC2, ABCC3, ABCC4, ABCC6, ABCD1, ABCD3, ABCD4, ABCF1, ABCF2, ABCG1, ABHD11,
ABHD12, ABHD13, ABHD14B, ABHD17B, ABHD2, ABI2, ABITRAM, ABLIM1, ABLIM3, ABR, ABT1, ABTB2, ACAA1, ACACA, ACACB, ACAD10, ACAD9, ACADM, ACADS, ACADSB, ACBD4, ACBD7, ACE2, ACIN1, ACKR2,
ACLY, ACO1, ACOT13, ACOT6, ACOT7, ACOT9, ACOX1, ACOX2, ACOX3, ACP1, ACP2, ACSF2, ACSF3, ACSL3, ACSL4, ACSL5, ACSL6, ACSM1, ACSM2B, ACSM3, ACSS1, ACSS2, ACSS3, ACTB, ACTG1,
ACTL6B, ACTN1, ACTR1A, ACTR2, ACTR6, ACVR1, ACY1, ACYP2, ADAM11, ADAM17, ADAM22, ADAM28, ADAMTSL5, ADAP1, ADAP2, ADAR, ADAT1, ADCK1, ADCY10, ADCY6, ADCY9, ADD3, ADGRA3, ADGRB3, ADGRG1,
ADGRG3, ADGRG6, ADGRL1, ADH4, ADHFE1, ADIPOR2, ADM, ADNP, ADPGK, ADPRHL1, ADPRM, ADPRS, ADRA1D, ADRA2B, ADRA2C, ADRM1, ADSL, ADSS1, AEBP2, AFG3L2, AFM, AFP, AFTPH, AGAP1, AGAP3,
AGFG1, AGGF1, AGK, AGMAT, AGO2, AGPS, AGT, AGXT, AHCTF1, AHCY, AHCYL1, AHSG, AIDA, AIFM2, AIG1, AIMP2, AIRIM, AJAP1, AJUBA, AK3, AK5, AK6, AK9, AKAIN1, AKAP1,
AKAP10, AKAP11, AKAP19, AKAP7, AKIRIN2, AKR1A1, AKR1B10, AKR1C1, AKR1C3, AKR1C4, AKR1D1, ALAD, ALAS1, ALB, ALCAM, ALDH1A2, ALDH1L1, ALDH2, ALDH3A2, ALDH3B1, ALDH6A1, ALDH7A1, ALDH9A1, ALDOA, ALDOC,
ALG1, ALG10, ALG10B, ALG11, ALG13, ALG1L1P, ALG3, ALG5, ALG8, ALKBH1, ALKBH2, ALKBH4, ALOXE3, ALPK2, ALS2, ALYREF, AMACR, AMBP, AMBRA1, AMD1, AMDHD1, AMDHD2, AMN1, AMOTL2, AMPD2,
AMPD3, ANAPC11, ANAPC13, ANAPC15, ANAPC2, ANAPC4, ANG, ANGEL1, ANGPTL1, ANGPTL8, ANKEF1, ANKFY1, ANKLE2, ANKRD1, ANKRD11, ANKRD12, ANKRD13A, ANKRD13D, ANKRD16, ANKRD2, ANKRD20A4P, ANKRD24, ANKRD36, ANKRD36B, ANKRD40,
ANKRD46, ANKRD50, ANKRD55, ANKRD65, ANKRD9, ANKS1A, ANKS4B, ANLN, ANO10, ANO3, ANO6, ANO8, ANP32B, ANP32E, ANXA10, ANXA11, ANXA2, ANXA9, AOC2, AOPEP, AP1AR, AP1B1, AP1S1, AP2A2, AP2B1,
AP3B1, AP3B2, AP3M2, AP3S2, AP4E1, AP5B1, AP5M1, APAF1, APBA1, APBB1, APBB2, APEH, API5, APIP, APLP2, APMAP, APOA1, APOA2, APOA5, APOB, APOBEC3B, APOBEC3C, APOBEC3D, APOC2, APOC3,
APOC4, APOF, APOH, APOL1, APOL2, APOL6, APOLD1, APOO, APP, APPBP2, AQP10, AQP3, ARB2A, AREL1, ARF3, ARF6, ARFGAP1, ARFGEF3, ARFIP2, ARFRP1, ARG1, ARHGAP1, ARHGAP11A, ARHGAP11B, ARHGAP12,
ARHGAP18, ARHGAP22, ARHGAP24, ARHGAP26, ARHGAP29, ARHGAP32, ARHGAP33, ARHGAP4, ARHGAP40, ARHGAP45, ARHGDIA, ARHGEF1, ARHGEF11, ARHGEF12, ARHGEF16, ARHGEF17, ARHGEF18, ARHGEF2, ARHGEF28, ARHGEF3, ARHGEF37, ARHGEF39, ARID1A, ARID1B, ARID2,
ARID3B, ARID4A, ARID5B, ARIH2, ARL14EP, ARL15, ARL17A, ARL2, ARL2-SNX15, ARL2BP, ARL4A, ARL4D, ARL5B, ARL6IP1, ARL6IP4, ARL6IP5, ARL8B, ARMC5, ARMC9, ARNT, ARPC1B, ARPC2, ARPC3, ARRB1, ARRDC2,
ARRDC3, ARRDC4, ARSB, ARSD, ARSF, ARSH, ART4, ARVCF, ARX, AS3MT, ASAH1, ASB1, ASB3, ASB6, ASCC2, ASF1A, ASGR1, ASGR2, ASH1L, ASIC3, ASL, ASMTL, ASNS, ASPH, ASPHD1,
ASPSCR1, ASTE1, ASXL1, ASXL2, ATAD1, ATAD2, ATAD2B, ATAD3A, ATAD5, ATF1, ATF3, ATF5, ATF6, ATF7, ATF7-NPFF, ATF7IP, ATF7IP2, ATG13, ATG14, ATG16L1, ATG16L2, ATG3, ATG4B, ATIC, ATL1,
ATMIN, ATN1, ATOH8, ATOSB, ATOX1, ATP11A, ATP13A3, ATP13A4, ATP1B1, ATP23, ATP2A2, ATP2B4, ATP2C1, ATP5F1A, ATP5F1D, ATP5MC1, ATP5MC2, ATP5MC3, ATP5MF, ATP5MF-PTCD1, ATP5MG, ATP5MK, ATP5PF, ATP6AP2, ATP6V0A1,
ATP6V0B, ATP6V0D1, ATP6V0E1, ATP6V0E2, ATP6V1B2, ATP6V1C1, ATP6V1G2, ATP6V1G2-DDX39B, ATP7A, ATP7B, ATP9B, ATPAF2, ATPSCKMT, ATR, ATRN, ATRX, ATXN1, ATXN2L, ATXN7L1, ATXN7L3, AUNIP, AUP1, AURKA, AURKAIP1, AURKB,
AUTS2, AVIL, AVPI1, AXIN2, AXL, AZGP1, B3GALNT2, B3GALT6, B3GAT3, B3GNT2, B4GALNT1, B4GALT3, B4GALT4, B4GALT5, BAALC, BACE1, BACH1, BACH2, BAG3, BAG5, BAG6, BAHCC1, BAIAP2, BAK1, BAMBI,
BANF1, BANP, BAP1, BARHL1, BATF, BATF2, BAX, BAZ1B, BAZ2A, BAZ2B, BBC3, BBOX1, BBS4, BBX, BCAM, BCAP31, BCAR1, BCAR3, BCAS1, BCAS4, BCAT1, BCDIN3D, BCKDK, BCL11B, BCL2L11,
BCL2L14, BCL6, BCL6B, BCL7B, BCL7C, BCL9L, BCLAF1, BCO1, BCO2, BCOR, BCR, BCS1L, BDH1, BDH2, BDP1, BECN1, BEND6, BET1L, BFAR, BFSP1, BHLHA15, BHLHE40, BICD1, BICDL1, BICDL2,
BICRA, BICRAL, BIN1, BIRC2, BIRC6, BIVM, BKGD, BLOC1S4, BLOC1S5, BLOC1S5-TXNDC5, BMERB1, BMF, BMI1, BMP2K, BMP4, BMPR1A, BMS1, BNIP1, BNIP3, BOD1L1, BORCS5, BORCS7, BORCS7-ASMT, BORCS8, BPHL,
BPIFB1, BPIFB2, BPTF, BRAP, BRCA1, BRD2, BRF2, BRI3, BRIX1, BRK1, BRME1, BRMS1, BROX, BRSK2, BRWD1, BRWD3, BSDC1, BSG, BTAF1, BTBD1, BTBD10, BTBD16, BTBD18, BTBD19, BTBD3,
BTG1, BTG3, BUD13, BZW1, C11orf24, C11orf52, C11orf68, C12orf43, C12orf57, C12orf76, C15orf40, C16orf46, C18orf21, C18orf32, C19orf12, C19orf47, C19orf53, C19orf73, C1D, C1GALT1, C1orf105, C1orf116, C1orf210, C1orf35, C1orf53,
C1orf56, C1RL, C1S, C2, C20orf96, C2CD2, C2CD4A, C2CD5, C2orf76, C3, C3orf36, C3orf52, C4BPA, C4BPB, C5, C5orf15, C5orf24, C5orf63, C6orf120, C6orf132, C6orf47, C6orf52, C6orf62, C6orf89, C8A,
C8B, C8orf33, C8orf82, C9orf43, C9orf72, C9orf85, CA2, CA5A, CA8, CAB39, CAB39L, CABIN1, CABLES1, CABLES2, CACNA1D, CACNA2D4, CACNB3, CACUL1, CADM1, CADM2, CADPS, CAGE1, CALB1, CALD1, CALHM4,
CALM1, CALM2, CALM3, CALML4, CAMK2B, CAMK2D, CAMK2N1, CAMLG, CAMSAP3, CAMTA1, CANX, CAP2, CAPG, CAPN10, CAPN2, CAPN5, CAPN7, CAPRIN2, CAPS2, CAPZA2, CARD10, CARD14, CARD16, CARD19, CARD8,
CARINH, CARM1, CARMIL2, CASD1, CASKIN1, CASKIN2, CASP2, CASP4, CASP8, CASP9, CASTOR2, CASTOR3P, CASZ1, CATIP, CATSPERB, CATSPERD, CATSPERG, CAVIN2, CBFA2T2, CBFB, CBLC, CBLN3, CBR1, CBS, CBX2,
CBX4, CBY1, CC2D1A, CCAR1, CCAR2, CCDC102B, CCDC107, CCDC116, CCDC12, CCDC126, CCDC13, CCDC134, CCDC138, CCDC14, CCDC142, CCDC144NL, CCDC149, CCDC159, CCDC163, CCDC170, CCDC18, CCDC183, CCDC191, CCDC192, CCDC198,
CCDC24, CCDC25, CCDC34, CCDC40, CCDC47, CCDC57, CCDC63, CCDC68, CCDC83, CCDC85A, CCDC86, CCDC88A, CCDC9B, CCHCR1, CCL16, CCL20, CCN1, CCN2, CCNA2, CCNB1, CCNB1IP1, CCNC, CCND1, CCNDBP1, CCNE2,
CCNF, CCNG1, CCNG2, CCNH, CCNJ, CCNL1, CCNT2, CCNYL1, CCPG1, CCR10, CCT2, CCT5, CCT6A, CCT8, CCZ1, CCZ1B, CD22, CD274, CD2BP2, CD320, CD37, CD55, CD68, CD70, CD72,
CD86, CD8A, CD99, CDC14B, CDC16, CDC23, CDC25C, CDC26, CDC37L1, CDC42, CDC42EP1, CDC42EP4, CDC42SE1, CDC50A, CDC6, CDC73, CDCA2, CDCA5, CDCA7, CDCA8, CDH2, CDH24, CDHR2, CDIP1, CDIPT,
CDK11A, CDK11B, CDK12, CDK19, CDK2, CDK2AP1, CDK3, CDK4, CDK5, CDK5R1, CDK5RAP1, CDK5RAP2, CDK5RAP3, CDK6, CDK7, CDK9, CDKL4, CDKN1A, CDKN1B, CDKN2A, CDKN2AIP, CDKN2C, CDKN2D, CDON, CDPF1,
CDS2, CDV3, CDYL, CEACAM1, CEBPA, CEBPB, CEBPD, CEBPZ, CELF1, CELSR1, CELSR3, CEMP1, CENATAC, CENPA, CENPH, CENPQ, CENPS, CENPS-CORT, CENPT, CENPU, CENPX, CEP112, CEP120, CEP126, CEP15,
CEP170, CEP170B, CEP295, CEP41, CEP57, CEP63, CEP68, CEP76, CEP78, CEPT1, CERS4, CERS5, CERS6, CERT1, CES2, CES3, CETN3, CFAP126, CFAP20, CFAP206, CFAP210, CFAP221, CFAP36, CFAP52, CFAP61,
CFAP65, CFAP68, CFAP69, CFAP74, CFB, CFDP1, CFI, CFL1, CFLAR, CGB2, CGN, CGRRF1, CHAMP1, CHCHD1, CHCT1, CHD1L, CHD2, CHD4, CHD6, CHD8, CHD9, CHDH, CHEK1, CHEK2, CHI3L2,
CHID1, CHKA, CHKB, CHKB-CPT1B, CHLSN, CHMP1B, CHMP3, CHMP4B, CHN2, CHP1, CHPF, CHPF2, CHPT1, CHRAC1, CHRNB2, CHRNB4, CHST13, CHST15, CHST9, CHSY1, CHTOP, CHUK, CIAO2B, CIAPIN1, CIB2,
CIDEC, CILP, CIMIP2C, CIMIP7, CINP, CIPC, CIRBP, CISD1, CISD2, CISD3, CISH, CITED2, CKAP5, CKLF, CKLF-CMTM1, CKS1B, CLASP1, CLASP2, CLASRP, CLBA1, CLCC1, CLCF1, CLCN7, CLDN10, CLDN11,
CLDN14, CLDN4, CLDN7, CLDND1, CLEC16A, CLGN, CLIC1, CLIC4, CLIP1, CLIP2, CLK1, CLK2, CLK3, CLK4, CLN6, CLN8, CLNS1A, CLOCK, CLP1, CLPB, CLSTN1, CLTB, CLU, CLUH, CLUL1,
CLVS1, CMC1, CMC2, CMSS1, CMTM3, CMTM8, CMTR2, CNBD2, CNBP, CNGA1, CNIH1, CNIH2, CNIH3, CNIH4, CNKSR3, CNNM2, CNOT10, CNOT4, CNOT6, CNOT6L, CNOT8, CNOT9, CNP, CNPPD1, CNPY4,
CNST, CNTNAP1, CNTNAP5, CNTRL, COA1, COA5, COA8, COASY, COBLL1, COG1, COG2, COG3, COIL, COL16A1, COL27A1, COL4A3, COL9A3, COLEC11, COMMD1, COMMD2, COMMD4, COMMD6, COMMD8, COMMD9, COMT,
COMTD1, COPA, COPB1, COPG1, COPRS, COPS2, COPS4, COPS5, COPS6, COPS7A, COPS7B, COPS8, COPS9, COQ5, COQ8B, COQ9, CORO1B, CORO2A, CORO7, CORO7-PAM16, COTL1, COX10, COX16, COX18, COX20,
COX4I1, COX6B1, COX7A2, COX7A2L, CP, CPAP, CPB2, CPD, CPE, CPEB3, CPED1, CPLX2, CPN2, CPNE8, CPOX, CPPED1, CPSF2, CPSF4, CPSF6, CPSF7, CPT2, CRACD, CRADD, CRAMP1, CRB1,
CRBN, CRCP, CREB3L4, CREB5, CREBBP, CREBL2, CREBRF, CREBZF, CRELD1, CREM, CRIM1, CRIP3, CRIPAK, CRIPT, CRIPTO, CRK, CRKL, CRLF3, CRLS1, CRTC2, CRYBG1, CRYBG3, CRYGC, CRYM, CRYZ,
CRYZL1, CSAD, CSF3, CSK, CSNK1A1, CSNK1D, CSNK1E, CSNK1G1, CSNK1G2, CSNK1G3, CSNK2A1, CSPP1, CSRNP2, CSRNP3, CST3, CST5, CST9, CSTF1, CSTPP1, CTCF, CTDSP1, CTDSP2, CTDSPL, CTIF, CTNNA1,
CTNNB1, CTNNBL1, CTNND1, CTNND2, CTR9, CTSA, CTSB, CTSC, CTSD, CTSH, CTTN, CTTNBP2, CTU1, CTU2, CTXN2, CUEDC1, CUEDC2, CUL3, CUL4A, CUL4B, CUL7, CUL9, CUTA, CUX1, CWC22,
CWC25, CWF19L1, CWF19L2, CXCL12, CXCL13, CXCL17, CXCL2, CXCL8, CXXC1, CXXC5, CYB5A, CYB5D2, CYB5R3, CYB5R4, CYB5R5, CYGB, CYP17A1, CYP19A1, CYP20A1, CYP27A1, CYP2E1, CYP3A43, CYP4A11, CYP4F11, CYP4F12,
CYP4F3, CYP4F8, CYP4X1, CYP7A1, CYP8B1, CYREN, CYRIA, CYSTM1, CYTH1, CYTH2, CZIB, DAAM1, DAB1, DAB2IP, DAGLB, DALRD3, DAO, DAPK2, DAZAP1, DBI, DBNL, DBP, DBT, DCAF11, DCAF13,
DCAF5, DCAF8, DCAKD, DCBLD2, DCDC2, DCHS2, DCK, DCLK3, DCLRE1C, DCP1A, DCPH1, DCTD, DCTN4, DCUN1D4, DCUN1D5, DDB1, DDB2, DDC, DDHD1, DDI2, DDIAS, DDIT4, DDO, DDR1, DDX1,
DDX10, DDX18, DDX19A, DDX24, DDX27, DDX39A, DDX3X, DDX41, DDX42, DDX46, DDX47, DDX51, DDX55, DDX56, DDX59, DEAF1, DECR2, DEDD2, DEF6, DEFB1, DEFB121, DELE1, DENND10, DENND1C, DENND2B,
DENND3, DENND4A, DENND4B, DENR, DEPDC7, DEPP1, DET1, DFFA, DGAT1, DGAT2, DGCR6L, DGCR8, DGKA, DGKD, DGKG, DGKZ, DGUOK, DHDDS, DHODH, DHPS, DHRS12, DHRS13, DHRS2, DHRS3, DHRS4L2,
DHTKD1, DHX15, DHX16, DHX33, DHX36, DHX37, DHX8, DIABLO, DIAPH1, DIDO1, DIMT1, DIO2, DIP2B, DIP2C-AS1, DIS3L2, DISC1, DIXDC1, DKK1, DKKL1, DLC1, DLEU1, DLG5, DLGAP4, DLX6, DMAC2L,
DMAP1, DMD, DMGDH, DMKN, DMTN, DMXL1, DNAAF1, DNAAF19, DNAAF3, DNAAF4, DNAAF5, DNAH11, DNAH14, DNAH2, DNAJB1, DNAJB11, DNAJB12, DNAJB13, DNAJB2, DNAJB6, DNAJC10, DNAJC12, DNAJC16, DNAJC2, DNAJC27,
DNAJC6, DNAJC7, DNAJC8, DNAL4, DNASE1, DNER, DNLZ, DNM3, DNMT1, DNMT3A, DNPEP, DNPH1, DNTTIP1, DOCK4, DOCK6, DOK4, DOLK, DOP1A, DOP1B, DOT1L, DPH1, DPH5, DPH7, DPM2, DPP4,
DPP8, DPP9, DPY19L1, DPY30, DPYSL4, DQX1, DR1, DRAM1, DRAP1, DRC12, DRC2, DRC4, DRC7, DRC9, DRG1, DRG2, DSCC1, DSE, DSP, DST, DSTN, DTD2, DTNA, DTWD2, DTX4,
DTYMK, DUS1L, DUS2, DUSP1, DUSP11, DUSP16, DUSP3, DUSP6, DUSP7, DUSP8, DUSP9, DUT, DVL1, DVL2, DYNC1LI1, DYNC2I1, DYNC2I2, DYNLL1, DYNLRB2, DYNLT2, DYNLT4, DYRK3, DZIP1, E2F1, E2F2,
E2F3, E2F5, E2F6, EAPP, EARS2, EBAG9, EBF4, EBNA1BP2, EBPL, ECE2, ECH1, ECHDC1, ECHDC2, ECI1, ECPAS, ECT2, EDC3, EDC4, EDDM13, EDEM1, EEA1, EEF1A1, EEF1AKMT3, EEF1AKMT4, EEF1AKMT4-ECE2,
EEF1B2, EEF1D, EEF2K, EEFSEC, EEIG1, EEPD1, EFCAB12, EFCAB13, EFCAB14, EFEMP2, EFHB, EFHC1, EFHD1, EFL1, EFNA1, EFR3B, EFTUD2, EGLN2, EGR2, EGR3, EHBP1, EHD1, EHD2, EHHADH, EHMT1,
EI24, EIF1AD, EIF1AX, EIF2AK4, EIF2B1, EIF2B3, EIF2B4, EIF2B5, EIF2D, EIF2S3, EIF3D, EIF3E, EIF3F, EIF3G, EIF3H, EIF3I, EIF3M, EIF4A1, EIF4A3, EIF4E2, EIF4EBP2, EIF4EBP3, EIF4G3, EIF5A2, EIF5B,
EIPR1, ELAC1, ELAVL1, ELF1, ELF2, ELF3, ELK3, ELL, ELL2, ELL3, ELMOD3, ELOVL1, ELOVL6, ELP1, ELP3, EMC1, EMC2, EMC7, EMC8, EMG1, EMID1, EMILIN2, EML1, EML2, EML6,
EMP2, ENAH, ENC1, ENDOG, ENDOV, ENGASE, ENHO, ENKD1, ENKUR, ENO1, ENO3, ENOPH1, ENPP3, ENTPD4, ENTPD5, ENTPD6, ENTPD8, ENTR1, EOGT, EOLA1, EP400, EP400P1, EPAS1, EPB41L2, EPB41L4B,
EPCAM, EPHA1, EPHA2, EPHB1, EPHB4, EPHX1, EPHX2, EPM2A, EPO, EPOR, EPRS1, EPS8, EPS8L2, EPS8L3, ERAP1, ERBB3, ERCC1, ERCC2, ERCC5, ERF, ERI1, ERI2, ERLEC1, ERLIN1, ERLIN2,
ERMARD, ERMP1, ERN1, ERO1B, ERP29, ERRFI1, ERV3-1, ESAM, ESCO1, ESCO2, ESD, ESPL1, ESPN, ESRP2, ESRRA, ESS2, ESYT1, ESYT3, ETAA1, ETF1, ETFA, ETHE1, ETNK1, ETS2, ETV1,
ETV2, ETV4, ETV6, EVA1A, EVA1B, EVI5, EVI5L, EVL, EXD2, EXD3, EXO5, EXOC2, EXOC3, EXOC3L1, EXOC3L2, EXOC3L4, EXOC5, EXOC6, EXOC6B, EXOSC1, EXOSC10, EXOSC3, EXOSC4, EXOSC6, EXOSC8,
EXOSC9, EXT1, EXTL1, EXTL3, EYA3, EYS, EZH1, EZR, F10, F11, F12, F13B, F2, F2RL1, F5, F7, FA2H, FAABTP, FAAH, FAAP100, FAAP20, FABP1, FABP3, FADS1, FAF1,
FAH, FAHD1, FAHD2A, FAM107B, FAM110A, FAM114A2, FAM117A, FAM131A, FAM133B, FAM135B, FAM13A, FAM13C, FAM149A, FAM162A, FAM169A, FAM171A2, FAM174A, FAM177A1, FAM184A, FAM185A, FAM186A, FAM187A, FAM20A, FAM20C, FAM220A,
FAM221B, FAM227A, FAM228B, FAM229B, FAM237A, FAM3B, FAM3C, FAM43A, FAM47E, FAM53B, FAM53C, FAM76A, FAM76B, FAM78A, FAM81A, FAM86B1, FAM86B2, FAM8A1, FAN1, FANCA, FANCC, FANCD2, FANCE, FANCI, FANCL,
FARP1, FARSA, FASN, FASTK, FASTKD1, FASTKD4, FAT1, FAXDC2, FBF1, FBH1, FBLL1, FBLN1, FBN3, FBXL12, FBXL17, FBXL19, FBXL20, FBXL5, FBXO2, FBXO22, FBXO25, FBXO28, FBXO31, FBXO32, FBXO34,
FBXO38, FBXO4, FBXO42, FBXO44, FBXO46, FBXO5, FBXO6, FBXW2, FBXW7, FBXW8, FCF1, FCGR2A, FCGRT, FCHO1, FCHO2, FCHSD2, FCMR, FCSK, FDFT1, FDX2, FDXACB1, FEM1C, FERMT1, FERMT2, FERMT3,
FEZF1, FGA, FGD4, FGF14, FGF20, FGF7, FGF9, FGFR1, FGFR2, FGFR4, FGG, FGGY, FGL1, FHL2, FIG4, FIGNL1, FILIP1L, FIRRM, FIS1, FIZ1, FKBP15, FKBP1A, FKBP1B, FKBP2, FKBP4,
FKBP7, FKSG59, FKTN, FLAD1, FLII, FLNA, FLNB, FLRT3, FLT3LG, FLVCR2, FMNL2, FMNL3, FMR1, FN3KRP, FNBP1, FNBP1L, FNDC3B, FNIP1, FNIP2, FOSL1, FOSL2, FOXA1, FOXA2, FOXA3, FOXJ1,
FOXJ3, FOXK1, FOXM1, FOXN2, FOXN3, FOXO1, FOXO3, FOXO6, FOXP1, FOXP2, FOXQ1, FOXRED1, FPGS, FPR1, FRA10AC1, FRAT1, FRAT2, FREM1, FRG1, FRK, FRMD1, FRMD3, FRMD6, FRMD8, FRRS1,
FRS2, FRS3, FSCN1, FSD1, FSD1L, FST, FTCD, FTCDNL1, FTH1, FTL, FTO, FTSJ1, FUCA1, FUNDC2, FUT5, FUT6, FUT8, FXR1, FXR2, FXYD6, FYN, FYTTD1, FZD2, FZD3, FZD5,
FZD9, FZR1, G2E3, G6PC1, G6PC3, G6PD, GABARAP, GABARAPL1, GABPA, GABRE, GADD45A, GADD45B, GADD45G, GADD45GIP1, GAL3ST1, GALE, GALK2, GALM, GALNT10, GALNT12, GALNT18, GALNT2, GALNT4, GAMT, GANAB,
GANC, GARNL3, GARS1, GART, GAS2, GAS2L3, GAS7, GATAD1, GATAD2A, GATAD2B, GATC, GATD3B, GBX2, GCFC2, GCHFR, GCLC, GCNT2, GCNT3, GDAP1, GDF15, GDF5, GDF9, GDI2, GEM, GEMIN6,
GEMIN7, GEMIN8, GEN1, GET1, GET4, GFM1, GFM2, GFPT1, GGA1, GGA2, GGACT, GGCX, GGH, GGNBP2, GGT1, GGT5, GGT6, GGT7, GHDC, GHRL, GID4, GIGYF2, GINM1, GINS1, GINS3,
GIPC1, GIPC2, GJB1, GJC2, GK5, GLB1, GLB1L, GLCCI1, GLDC, GLIS2, GLMP, GLOD4, GLOD5, GLRA1, GLRA2, GLRX3, GLS2, GLT8D1, GLTPD2, GLUD1, GLUL, GLYATL1, GLYCTK, GLYR1, GM2A,
GMEB2, GMFB, GMNC, GMPS, GNAI3, GNAL, GNAS, GNB1L, GNB2, GNB5, GNG4, GNL3, GNPDA1, GNPDA2, GNPNAT1, GNPTAB, GNPTG, GNS, GOLGA1, GOLGA2, GOLGA3, GOLGA5, GOLGA7, GOLGA8A, GOLIM4,
GOLT1A, GOLT1B, GON4L, GON7, GORASP2, GOT2, GPALPP1, GPAT3, GPAT4, GPATCH11, GPATCH3, GPBP1, GPC6, GPCPD1, GPD1L, GPHRA, GPHRB, GPI, GPN3, GPR108, GPR137, GPR137C, GPR143, GPR146, GPR158,
GPR160, GPR35, GPR39, GPR6, GPRC5B, GPRC5C, GPS2, GPSM3, GPT, GPT2, GPX1, GPX2, GPX3, GRAMD1A, GRAMD4, GRB10, GRB7, GREB1, GRHPR, GRIA2, GRIFIN, GRIK4, GRIN1, GRM1, GRM2,
GRN, GSE1, GSN, GSR, GSTCD, GSTO1, GSX1, GTF2A1, GTF2B, GTF2H1, GTF2H2C, GTF2H3, GTF2I, GTF2IRD2B, GTF3C1, GTF3C2, GTF3C3, GTF3C6, GTPBP10, GTPBP3, GUCD1, GUCY1A2, GUSB, GVQW3, GXYLT1,
GYG1, GZF1, H1-0, H1-10, H1-2, H1-4, H2AC11, H2AC14, H2AX, H2BC12, H2BC14, H2BC15, H2BC17, H2BC4, H2BC5, H3-3A, H3C1, H3C15, H4C1, H6PD, HAAO, HACD1, HACE1, HACL2, HADHA,
HADHB, HAGH, HAL, HAMP, HAO2, HAPLN1, HARBI1, HARS1, HARS2, HAS3, HAUS5, HAUS6, HAUS8, HAVCR1, HAX1, HBP1, HBS1L, HCAR3, HDAC2, HDAC4, HDAC5, HDAC7, HEATR5B, HEBP2, HECTD1,
HECTD3, HEG1, HELB, HELQ, HELZ, HEMK2, HERC3, HERC4, HERPUD1, HERPUD2, HES1, HEXA, HGD, HHAT, HHATL, HIBADH, HIBCH, HIC1, HIC2, HID1, HIF1A, HIF1AN, HIGD2B, HINFP, HINT1,
HINT2, HIP1R, HIPK1, HIPK3, HIRA, HIVEP1, HK2, HLF, HLTF, HMBOX1, HMCES, HMGA1, HMGB1, HMGN3, HMGN4, HMGXB3, HMOX1, HMOX2, HNF1A, HNF4A, HNF4G, HNMT, HNRNPA1, HNRNPD, HNRNPDL,
HNRNPF, HNRNPH3, HNRNPK, HNRNPL, HNRNPLL, HNRNPU, HNRNPUL1, HOMER2, HOOK1, HOOK2, HOXA13, HOXA9, HOXC10, HOXD1, HOXD10, HP, HPCAL1, HPD, HPF1, HPN, HPR, HPS1, HPS3, HPS4, HPS5,
HPX, HRAS, HRCT1, HRG, HRH3, HROB, HS1BP3, HS3ST2, HSD17B11, HSD17B12, HSD17B14, HSD17B2, HSD17B4, HSD17B7, HSD3B7, HSDL1, HSF1, HSF2, HSF2BP, HSF4, HSH2D, HSP90AA1, HSP90AB1, HSP90B1, HSPA1A,
HSPA1B, HSPA8, HSPB1, HSPB9, HSPBAP1, HSPBP1, HSPD1, HSPE1, HSPE1-MOB4, HSPG2, HSPH1, HTD2, HTR1A, HTR5A, HTRA2, HTT, HUS1, HVCN1, HYAL3, HYAL4, HYCC2, HYOU1, HYPK, IARS1, IBA57,
ICAM1, ICAM4, ICE1, ID1, ID2, IDH1, IDS, IER2, IER3, IER3IP1, IER5, IER5L, IFI27L1, IFITM2, IFRD1, IFT122, IFT140, IFT20, IFT25, IFT38, IFT46, IFT54, IFT56, IGDCC3, IGDCC4,
IGF1R, IGF2BP2, IGF2BP3, IGF2R, IGFBP1, IGFBP3, IGFL4, IGHMBP2, IGKV6D-41, IGLV1-36, IGLV1-47, IGLV6-57, IGSF23, IGSF8, IGSF9, IKBKG, IKZF3, IKZF4, IKZF5, IL11RA, IL13RA1, IL17B, IL17RB, IL17RC, IL18R1,
IL1B, IL1R1, IL1RAP, IL1RN, IL32, IL40, IL4I1, IL4R, IL5, IL6R, IL6ST, IL7, ILF3, ILK, ILRUN, IMP3, IMPA1, IMPDH1, IMPDH2, INAVA, INCA1, ING1, ING4, ING5, INHBE,
INKA1, INKA2, INO80B, INO80B-WBP1, INO80C, INO80D, INPP5A, INPP5K, INSIG2, INSM1, INSR, INTS1, INTS12, INTS14, INTS15, INTS5, INTS6, INTS7, INTS9, IPO11, IPO13, IPO4, IPO8, IPO9, IPPK,
IQCH, IQGAP2, IQSEC1, IRF1, IRF2, IRF2BP1, IRF2BP2, IRF2BPL, IRF9, IRGQ, IRS1, ISCA2, ISG15, ISG20, ISL2, ISLR2, ISM1, IST1, ITGA2, ITGA6, ITGAL, ITGAV, ITGB1, ITGB4, ITIH1,
ITIH2, ITIH3, ITLN2, ITM2A, ITPR1, ITPR2, ITPRID2, ITSN1, IVD, IYD, JADE1, JADE3, JAG1, JAGN1, JAK3, JAML, JARID2, JDP2, JMJD1C, JMJD4, JMY, JOSD1, JOSD2, JPT1, JRK,
JSRP1, JUN, JUNB, JUND, KALRN, KANK1, KANSL1, KANSL2, KANSL3, KARS1, KAT14, KAT2A, KAT7, KAT8, KATNA1, KATNAL2, KAZALD1, KBTBD2, KBTBD6, KBTBD7, KCNAB2, KCNB1, KCNC1, KCNF1, KCNH6,
KCNIP2, KCNJ4, KCNK12, KCNN2, KCNQ2, KCTD14, KCTD18, KCTD3, KCTD5, KCTD6, KCTD9, KDM1A, KDM2A, KDM3B, KDM4B, KDM5B, KDM5D, KDM8, KDSR, KGD4, KHDRBS1, KHDRBS3, KHK, KHNYN, KIAA0232,
KIAA0319L, KIAA1143, KIAA1217, KIAA1586, KIAA1614, KIAA2013, KICS2, KIDINS220, KIF11, KIF12, KIF13A, KIF14, KIF15, KIF16B, KIF18A, KIF1C, KIF20B, KIF21A, KIF23, KIF26B, KIF2C, KIF5B, KIF9, KIFBP, KIFC1,
KIFC3, KLB, KLC1, KLF10, KLF11, KLF15, KLF16, KLF5, KLHDC10, KLHDC4, KLHDC8B, KLHL11, KLHL12, KLHL18, KLHL2, KLHL21, KLHL22, KLHL23, KLHL24, KLHL27, KLHL28, KLHL38, KLHL41, KLHL5, KLHL7,
KLK13, KLK6, KLKB1, KLLN, KLRG1, KMO, KMT2B, KMT2C, KMT5A, KMT5C, KNG1, KNL1, KPNA3, KPNA5, KPNA6, KPNA7, KPTN, KRCC1, KREMEN1, KRI1, KRR1, KRT18, KRT7, KRT8, KRTAP3-1,
KRTAP5-7, KRTCAP2, KRTDAP, KTI12, KYAT1, KYNU, L3MBTL1, L3MBTL4, LACTB, LACTB2, LAMA1, LAMA2, LAMB3, LAMB4, LAMP1, LAMTOR1, LAMTOR2, LAMTOR3, LAMTOR4, LAP3, LAPTM4A, LAPTM4B, LARGE2, LARP1, LARP1B,
LARP4B, LARS2, LASP1, LATS1, LATS2, LBHD1, LCK, LCMT1, LCMT2, LCN10, LCN12, LCN15, LCP2, LDAF1, LDAH, LDHA, LDHD, LDLR, LDLRAD1, LDLRAD4, LEAP2, LEMD2, LEMD3, LFNG, LGALS1,
LGALS3BP, LGALS8, LGALSL, LGR4, LGR5, LHFPL4, LHFPL5, LIAS, LIG1, LIG3, LIG4, LIM2, LIMA1, LIME1, LIMK2, LIMS1, LIN28B, LIN37, LIN52, LIN54, LINC02961, LIPT1, LLGL1, LLGL2, LMAN1L,
LMAN2, LMBR1, LMBRD2, LMCD1, LMF2, LMLN, LMNA, LMNTD2, LMO4, LMO7, LMTK2, LNX1, LNX2, LOC102724159, LOC102724560, LOC441493, LONP1, LONRF1, LONRF3, LOX, LPAR6, LPCAT3, LPCAT4, LPGAT1, LPIN1,
LPIN2, LPP, LPXN, LRAT, LRBA, LRCH3, LRFN3, LRIG1, LRIG3, LRMDA, LRP12, LRP6, LRRC23, LRRC27, LRRC28, LRRC37A3, LRRC37B, LRRC40, LRRC42, LRRC43, LRRC45, LRRC47, LRRC59, LRRC71, LRRC75B,
LRRC8A, LRRC8D, LRRC8E, LRSAM1, LRWD1, LSAMP, LSM11, LSM14B, LSM2, LSM4, LSM5, LSM7, LTAP1, LTBP1, LTBR, LTO1, LTV1, LUC7L, LUC7L2, LUC7L3, LUZP1, LY6G6D, LY6G6E, LYAR, LYRM7,
LYSMD4, LYZ, M6PR, MAB21L3, MACF1, MACROD1, MAD1L1, MAD2L2, MADCAM1, MAEA, MAF, MAF1, MAFB, MAFK, MAG, MAGEF1, MAGI1, MAGOH, MAGOHB, MALSU1, MAMDC2, MAML1, MAML2, MAML3, MAN1A1,
MAN1B1, MAN2A1, MAN2C1, MANBAL, MANSC1, MAOA, MAOB, MAP1LC3B, MAP2K1, MAP2K2, MAP2K3, MAP2K4, MAP2K5, MAP2K6, MAP2K7, MAP3K11, MAP3K13, MAP3K6, MAP3K8, MAP3K9, MAP4K1, MAP4K3, MAP4K4, MAP4K5, MAP7D1,
MAPDA, MAPK1, MAPK11, MAPK13, MAPK14, MAPK1IP1L, MAPK6, MAPK8, MAPK8IP1, MAPK8IP2, MAPKAP1, MAPKAPK3, MAPKAPK5, MAPKBP1, MAPRE2, MAPT, MARCHF2, MARCHF4, MARCHF5, MARCHF6, MARCHF7, MARCHF8, MARCKSL1, MARF1, MARK4,
MARS1, MARS2, MARVELD2, MASP1, MASP2, MAST3, MAST4, MASTL, MAT1A, MATK, MATR3, MAZ, MBD1, MBD2, MBD3, MBD5, MBD6, MBIP, MBL2, MBLAC1, MBLAC2, MBNL1, MBNL2, MBNL3, MBTPS2,
MC1R, MCAT, MCC, MCCC1, MCF2L, MCFD2, MCM10, MCM2, MCM3AP, MCM4, MCM8, MCMBP, MCOLN1, MCRIP2, MCTP1, MCTS1, MCU, MDC1, MDH1, MDH2, MDK, MDM2, MDN1, MECR, MED13,
MED14, MED15, MED23, MED24, MED26, MED4, MED8, MEF2A, MEF2B, MEF2D, MEGF8, MEI1, MEIS1, MEIS2, MELK, MEMO1, MERTK, MEST, MET, METAP1, METAP1D, METAP2, METTL1, METTL13, METTL15,
METTL16, METTL18, METTL21A, METTL22, METTL26, METTL2A, METTL2B, METTL5, METTL9, MEX3A, MEX3D, MFAP3, MFAP3L, MFF, MFGE8, MFN2, MFSD1, MGAT1, MGAT5B, MGME1, MGRN1, MGST2, MIA3, MIB1, MICAL2,
MICB, MICU1, MICU3, MID1IP1, MIDEAS, MIDN, MIEF1, MIEF2, MIEN1, MIMS1, MINDY1, MINDY2, MIR1915HG, MIS18BP1, MISFA, MISO1, MITD1, MIX23, MKLN1, MKNK1, MKRN1, MKRN2, MKRN3, MLF2, MLH3,
MLIP, MLLT1, MLLT3, MLLT6, MLPH, MLX, MLXIP, MLXIPL, MLYCD, MMACHC, MMP15, MMP20, MMP23B, MMS19, MMUT, MNAT1, MND1, MNT, MOB3B, MOB3C, MOGAT1, MOGAT3, MOGS, MORN1, MOSPD1,
MOSPD3, MPC1, MPDZ, MPHOSPH6, MPI, MPIG6B, MPLKIP, MPP1, MPPE1, MPRIP, MPST, MPV17, MRAS, MRFAP1, MRGBP, MRM1, MRM3, MRNIP, MRO, MROH1, MRPL12, MRPL14, MRPL15, MRPL16, MRPL18,
MRPL21, MRPL24, MRPL28, MRPL3, MRPL30, MRPL34, MRPL35, MRPL37, MRPL38, MRPL39, MRPL4, MRPL40, MRPL41, MRPL42, MRPL44, MRPL45, MRPL46, MRPL47, MRPL50, MRPL55, MRPL57, MRPL58, MRPS10, MRPS15, MRPS16,
MRPS17, MRPS18C, MRPS2, MRPS23, MRPS26, MRPS30, MRPS31, MRRF, MSH5, MSI2, MSL1, MSL2, MSX1, MT1X, MT2A, MTA1, MTA2, MTARC1, MTARC2, MTCH1, MTDH, MTERF3, MTERF4, MTF2, MTFP1
